Organism: Homo sapiens
Source: Harmonizome dataset PFOCR Pathway Figure Associations 2024
Set type: pathway
Association: protein-pathway associations extracted from figures in published literature
Measurement: association by literature curation

Genes (21):
- APC (APC regulator of Wnt signaling pathway)
- BCL9 (BCL9 transcription coactivator)
- CCND1 (cyclin D1)
- CCND2 (cyclin D2)
- CCND3 (cyclin D3)
- CDH1 (cadherin 1)
- CTNNB1 (catenin beta 1)
- DVL1 (dishevelled segment polarity protein 1)
- DVL2 (dishevelled segment polarity protein 2)
- FOSL1 (FOS like 1, AP-1 transcription factor subunit)
- GSK3B (glycogen synthase kinase 3 beta)
- ITCH (itchy E3 ubiquitin protein ligase)
- JUN (Jun proto-oncogene, AP-1 transcription factor subunit)
- LEF1 (lymphoid enhancer binding factor 1)
- LRP5 (LDL receptor related protein 5)
- LRP6 (LDL receptor related protein 6)
- MYC (MYC proto-oncogene, bHLH transcription factor)
- PPP2CA (protein phosphatase 2 catalytic subunit alpha)
- TLE1 (TLE family member 1, transcriptional corepressor)
- TLE2 (TLE family member 2, transcriptional corepressor)
- WIF1 (Wnt inhibitory factor 1)

Gene list: PMC2869094__F1
Epigenetic regulation of WNT signaling in chronic lymphocytic leukemia (Pathway Figure Optical Character Recognition, )
Study: PMC2869094
Link: https://pfocr.wikipathways.org/figures/PMC2869094__F1.html
